Therapeutic Target Database, literature-reported target

Drugs by highest clinical status
Investigative: SGC707 (modulator (allosteric modulator)); PMID22795084C1 (inhibitor)

Function: Methylates (mono and asymmetric dimethylation) the guanidino nitrogens of arginyl residues in some proteins.
EC number: EC 2.1.1.-
Synonyms: Protein arginine N-methyltransferase 3; Heterogeneous nuclear ribonucleoprotein methyltransferase-like protein 3; HRMT1L3
Gene: PRMT3
Target: Protein arginine methyltransferase 3 (PRMT3)
